# tRNA methylthiolation

Organism: Macaca mulatta
Source: Gene Ontology annotations
Aspect: biological process
Evidence codes: IEA electronic annotation

The addition of a methylthioether group (-SCH3) to a nucleotide in a tRNA molecule.

Genes annotated directly (2):
- CDK5RAP1 (CDK5 regulatory subunit associated protein 1): involved in, IEA
- CDKAL1 (CDK5 regulatory subunit associated protein 1 like 1): involved in, IEA

Identifier: GO:0035600
Parent terms: is a tRNA modification
